organ induction (GO:0001759)
Homo sapiens, miEAA, GO Annotations indirect mature

microRNAs (66):
hsa-miR-580-5p hsa-miR-125b-5p hsa-miR-501-5p hsa-miR-4766-5p hsa-miR-204-5p hsa-miR-3921 hsa-miR-3667-3p hsa-miR-3940-5p hsa-miR-4319 hsa-miR-500b-5p hsa-miR-4732-3p hsa-miR-345-3p hsa-miR-4446-5p hsa-miR-4695-3p hsa-miR-4301 hsa-miR-4677-5p hsa-miR-192-3p hsa-miR-514b-3p hsa-miR-6739-3p hsa-miR-324-3p hsa-miR-20a-3p hsa-miR-629-5p hsa-miR-4279 hsa-miR-301a-5p hsa-miR-6740-3p
hsa-miR-2117 hsa-miR-6832-3p hsa-miR-3156-3p hsa-miR-548c-3p hsa-miR-7110-3p hsa-miR-203a-3p hsa-miR-623 hsa-miR-30b-5p hsa-miR-4507 hsa-miR-5006-3p hsa-miR-513c-3p hsa-miR-4653-5p hsa-miR-129-5p hsa-miR-6734-3p hsa-miR-514a-3p hsa-miR-4668-3p hsa-miR-26b-5p hsa-miR-3613-3p hsa-miR-362-5p hsa-miR-4755-5p hsa-miR-6873-3p hsa-miR-33a-5p hsa-miR-125a-5p hsa-miR-193b-3p hsa-miR-7159-3p
hsa-miR-7156-5p hsa-miR-6728-3p hsa-miR-6817-3p hsa-miR-3606-3p hsa-miR-185-5p hsa-miR-4273 hsa-miR-33b-5p hsa-miR-146a-3p hsa-miR-6740-5p hsa-miR-511-5p hsa-miR-605-5p hsa-miR-670-5p hsa-miR-513a-3p hsa-miR-301b-5p hsa-miR-6839-3p hsa-miR-4482-3p
